absent enteric neural crest cell
Mus musculus, Mouse Genome Informatics, Mammalian Phenotype annotations of single-gene genotypes

absence or loss of the neural crest cells that arise predominantly from the vagal region of the neural tube (vagal neural crest), adjacent to somites 1-7 and migrate rostro-caudally along the gastrointestinal tract to form two ganglionated plexuses of neurons and glial cells that comprise the enteric nervous system (ENS); a smaller proportion of ENCCs come from the sacral neural crest, caudal to somite 28, and migrate caudo-rostrally to colonize the distal gut

Identifier: MP:0013003
Synonyms: absent ENCCs; absent ENCDCs; absent enteric neural crest cells; absent enteric neural crest-derived cells
Parent terms: is a decreased enteric neural crest cell number

Genes whose perturbation gives this phenotype (2):
- Ret (ret proto-oncogene): Ret<tm2(RET)Vpa>/Ret<tm2(RET)Vpa> PMID:11562352; Ret<tm3(RET)Vpa>/Ret<tm3(RET)Vpa> PMID:16227613
- Sox10 (SRY (sex determining region Y)-box 10): Sox10<Dom>/Sox10<Dom> PMID:11156606
